hsa-miR-135b-5p
Homo sapiens, ENCORI (starBase), predicted sites supported by Argonaute CLIP-seq

Targets (1415):
EIF4B, WDR82, FRMD4A, TGM2, SORL1, L2HGDH, RAB3GAP2, STK38L, C1orf226, INPP4A, HECW2, RALA, ZNF362, SLC16A6, ZCCHC14, SWAP70, MRAS, ADGRL2, C1QBP, CASZ1, ILK, PCDHGA6, ATP2B2, MRPS12, STX10,
PCDHGA10, PCDHGA8, AGFG2, SLITRK5, KLHL21, PPARGC1B, CHMP4B, MAP2K3, ANP32E, TMEM237, NR3C1, MINK1, TACC1, OAS2, BCAP29, SGSM3, GRAMD2B, OGDH, ZBED1, TNPO1, PDE7A, SNURF, AC091167.2, ZBTB35, TATDN2,
CNIH1, ARNT, ATXN7, RTL10, PDP1, CEP135, MEF2A, LNPK, IRX2, ADNP, KANK1, MSN, H1-0, GREB1L, NR1D2, FOXN2, CACNA1E, XPO7, ZMIZ1, KLHL12, NUCKS1, MBNL3, PSD3, UGGT1, STX16,
CNTFR, NR4A1, SPRED1, ROCK1, RIMS4, NUCB1, RBL1, PCDHGC4, BMPR2, OSBPL11, ZEB1, SECISBP2L, CCNK, ATP6AP2, METTL13, SLC30A4, NUFIP2, RNF144B, COX5A, LRP11, NECTIN1, PHF20, DNMBP, COX7A2L, SCRN3,
PCDHA1, CHCHD7, PLPP3, PCDHAC1, MXD1, POLI, SLC4A10, RABIF, BTRC, RAP1GAP2, ZNF320, ACVR1, CHURC1, MAFB, CCDC88A, NUDT19, SUSD6, GTF3A, CDK16, DDX6, DENND4C, HNRNPA1, NUDT21, SNU13, PATL1,
GOLGB1, TFPI, CD46, ALKBH5, ISY1-RAB43, SIRT1, CARD8, RNF44, FAM3C, DPH1, MDM4, GALNT1, TBL1XR1, PLAG1, SRSF11, SH2D3C, CHMP1A, ZNF236, CD36, DUS4L-BCAP29, TIA1, SLC7A11, GABPB1, SLC4A7, SUDS3,
PXN, YWHAG, AC008695.1, UTRN, CAMK2D, PLCL1, ETNK1, ABHD5, COL12A1, TMTC1, MAT2A, MMP2, BET1L, PCDHGC3, UBE4A, KCTD10, SLC35B4, PI4K2A, EP400, GABARAPL2, SPTLC2, SLC25A25, ABHD12, RDH11, CHRNB2,
KCNQ5, SUPT7L, ST8SIA3, SERPINB9, PCDHGB7, YOD1, LMNB2, PDGFA, SRSF6, ADRA2A, ZNF675, NECAP1, ABAT, POC1B-GALNT4, POP7, TMEM245, LYNX1, TAB3, SELENOT, G3BP1, ZNF704, CMTM3, DDIAS, EPC2, HRC,
RAB11FIP1, CLDN11, FHIP2A, PLXNA2, IER2, SGTB, HSD17B12, ZNF140, ATAD1, EFEMP1, TGFBR2, SPRED2, ADIPOR1, DNAAF5, ACOT7, TNPO2, PHF2, CENPO, PPP3R1, HNRNPA2B1, TRPC1, LIPG, MS4A1, MAF, SREK1IP1,
COL4A1, STK39, SCN5A, TMTC4, NEXMIF, RIN2, WAC, PALM2AKAP2, RAB11A, PTPN9, CPEB2, CLIC4, ZNF724, PCDH9, CDK17, SLC31A2, FBXO28, JOSD1, POGK, BCL11A, SMAD5, TRIM35, TXNIP, ATP6V0E1, STK38,
RASAL2, ATXN1, ELK3, PLS3, ANKRD1, JMJD8, ZNF543, EFCAB14, SNX5, CORO1C, LIMD1, RPP14, AL358472.7, KCNC4, MAP4K4, TRAF4, MESD, PCDHGA4, EQTN, MB, EIF1, ADCYAP1, BEND7, SEPTIN9, PCDHGA3,
SACS, MED4, THOC7, S100P, MAP1B, ITGA2, SYT11, DST, TMED10, ZNF430, ZDHHC5, U2SURP, TET2, NDFIP1, ITGB5, DRAM1, TAB1, SRSF3, SORBS1, CHML, TGOLN2, PIM2, AMOT, LPIN2, BZW1,
STRADB, N4BP2L1, DESI1, CRAMP1, DCP1A, HCN2, SPRING1, ST6GALNAC6, SP1, SH3GLB1, LUC7L3, POLR1D, ZNF302, RCC1, CSNK1G2, DIDO1, PCDHA12, BACE2, NT5DC3, MAGI2, PPME1, DYNLT1, ITGAV, BICD2, LYPLA1,
ANAPC16, NCKIPSD, DOP1A, ZBTB24, RBM11, HIPK3, FBXW7, CCT3, NF2, SNX12, OGT, TLCD5, CTCF, OGA, LRATD2, GPNMB, MYL12A, CDC7, TNFRSF1B, RNF141, PFKFB2, PODXL, HNRNPUL2, MEAK7, STAMBP,
PTTG1IP, PTAR1, HIF1AN, MPP2, TET3, MTF1, ALDH1B1, STAU2, CMTR2, GJA1, PTPRZ1, FKBP1A, PRMT6, PDPN, AKAP12, B3GLCT, EMP1, FBLIM1, TIMMDC1, SLC25A36, PBRM1, NDFIP2, SLC6A9, ANKRD50, SPARC,
GNPTAB, CSNK1G1, FLYWCH2, ELK4, CPLX1, RSBN1L, GUCD1, GNS, OXSR1, KCTD15, TCF7L2, ORC6, CD44, PPP1R9B, PPP1R16B, ADD1, CHMP3, DPY19L1, XBP1, CHID1, AFAP1, USP31, POLR3A, ZDHHC23, RAF1,
GNPNAT1, SH3PXD2A, LEPROTL1, MRE11, DCTN5, CDK2AP2, PCDHAC2, SLC1A3, PGR, BACH1, RMDN3, PCNP, BBX, BNIP1, TXNRD1, CNNM4, CAMK2A, TRMT61A, LAMTOR3, MAPK14, SLC29A4, TPM4, RAI14, RAB6A, ENC1,
TSEN15, NEK2, DDX21, MIOS, SLC19A1, TMEM181, SLFN5, MYC, RIT1, GABPB2, ADAR, ZNF708, NR2C2, SMAD2, ERBIN, CYC1, NTM, MED13, ATP11B, ZNF718, FOXK1, GPC1, TPM3, CDR2L, GNB1,
FOXN3, TOP3A, STAU1, FZD3, SLC25A10, MAN2A1, BATF3, PURB, PDXK, PCDHA9, ESRRA, POU2F2, MYO9A, AC012213.5, SLC7A2, TNRC6A, VANGL1, ARHGEF2, FSTL1, TMED5, EMILIN2, UBR4, SYNCRIP, FAT1, VPS50,
ZBTB7A, LMBR1L, CDH5, HPS3, PDGFC, NLGN2, ZC3H13, DDX3X, ZFAND3, SNTB2, RPS6KB1, APPBP2, KCNJ2, KHDC4, BZW2, OTUD3, ZNF207, EREG, CACNA1D, TRAK1, SEPTIN11, DNAJC10, ZNF107, SP3, TOM1L2,
DHX29, SPATA2, PGAM1, ZNF143, NFAT5, GRK3, PDRG1, MRPL9, RNF114, MRPL11, RPL31, PHTF2, LANCL1, RTCB, PPP1CC, GOT1, CD109, FBXW2, CSNK1G3, PI15, GOPC, RTL6, MMS19, SMPD1, STOM,
MARCHF8, MTMR14, RBFOX2, MKNK2, ZNF800, PCDHA11, PCDHGA11, CCDC6, KIF1A, TBC1D20, RALBP1, PRKD3, PTPRJ, SLC5A6, POLR2J, PPP1R12A, LARP1B, SNX27, PTCD3, PCDHGB4, ZNF275, SORBS2, AMMECR1, SPTY2D1, UBB,
AL355312.5, ARID5B, KDELR2, COX5B, CNNM1, ZDHHC7, HELZ, TMEM70, MYEF2, LATS1, GINS2, CDC14B, RFX7, GLO1, METTL9, IRF4, CITED4, NCAM1, DCUN1D4, SMG1, GNAO1, ENPP4, KLB, PCSK9, SCNN1A,
MTAP, PAFAH1B1, JPT2, MAPKAPK2, SGO1, TAGLN2, FBXW11, SPDL1, PRRX1, PCDHGB1, CLINT1, FDFT1, TMEM33, SLC38A1, QKI, MCM8, STX12, MCU, ASXL1, SYNJ1, WWTR1, ABCE1, MYO1B, RNMT, KIF23,
STC2, RPRD1A, SNX17, FAM168B, HIVEP1, ZFHX3, PEDS1-UBE2V1, G3BP2, ATP6V1C1, ACTR2, LAMC1, SLC39A10, DDI2, N4BP1, AGPAT5, UNC13A, PPM1H, TP53INP1, HMCES, GSE1, TMEM50A, ERO1A, MBOAT2, GNG12, BIRC5,
E2F2, FYCO1, GOLGA3, NAV2, TTLL12, BCAT1, GMFB, BBC3, CCNG2, AL445685.3, SLC25A46, SMC1A, SLC9A6, IQCE, EFNB1, ZNF138, MBD6, MMS22L, MRPL19, PPTC7, NPNT, FBXO45, PI4KB, LYRM7, NUP153,
SCML1, MTSS1, SNX16, PGAP1, IRAK1, RAPGEF6, GSK3B, SEMA6A, GGNBP2, RIMOC1, PEBP1, PAPOLA, ZNF217, RHOG, ELF3, SLC1A4, SNX29, RBAK, GDAP1, AAMP, SLC39A9, AL139011.2, ZNF148, CTDSP2, CYB5R5,
WDR36, RRP1B, PCYT1A, ZRANB1, GATA3, PCDHGB5, SLC44A5, ZNF551, FCRLA, CNEP1R1, LARP1, SLC25A1, SH3RF3, COL6A1, TSPAN9, PCDHGA12, AC124312.1, CREB5, PLCL2, TNC, AC007192.1, TMBIM6, CLIP4, SF3B3, RBM26,
TGIF2, MTHFD1, RARB, EEIG1, SSR2, ZNF367, TRPM7, GBE1, LPP, AREL1, ZFP91, SGPL1, CREB3L2, GSTK1, ZFAND5, PIK3C2A, SMC4, TMCO1, PTPDC1, RTN4, MCAT, RSF1, MFHAS1, SNX9, VHL,
OVCA2, CXCL12, PABPC3, CDC42BPB, MEF2C, GLT8D1, PUDP, PIP5K1A, ORAI2, KIAA1143, LARP4, EMP2, TNFRSF11B, SNRPN, HNRNPU, CDCA5, MRPL30, ZKSCAN1, NPTX1, GRSF1, ETV3, ARFGEF3, MSRB3, PNRC2, SLC30A6,
ATP2B4, ACVR1B, CDK1, DIRAS1, SYS1-DBNDD2, LBR, IGFBP4, SOCS4, PARVA, ARHGDIA, IKZF3, ST6GAL1, FLNA, PHLDA1, PSIP1, PLEKHB2, CALD1, PDCL, THBS2, DRAM2, COL5A2, LIMS2, NQO1, PCDHA6, SLC1A2,
PDP2, KLF16, PCDHGA2, XPOT, TMED9, IL6ST, EIF3H, ZNF660, SSX2IP, ESR1, SLC2A6, DCN, SUN2, UTP14C, GMNN, TACO1, SRSF10, SQSTM1, KDM6B, SH2B3, MED24, PRKAA1, CTPS1, TSN, PTGFRN,
AL157935.2, SLC25A32, FAM111A, PMM2, CCN2, DIS3L, SDC2, ANTXR1, CLCN3, PRRC1, SETD7, RRBP1, HERPUD2, EPB41L4A, BSN, LRRC59, ARL6IP5, ADAMTS9, MBNL2, LDLR, UBL4A, TBC1D4, PRKAA2, DUSP5, RFK,
NSD2, MAN1A1, UVSSA, SCN2A, ODC1, TCF4, ELOVL6, FBXO25, CREG1, SLC35A2, VAMP2, GALNT4, QARS1, NET1, RNF24, PRRC2C, CCDC137, CD83, CHD1, EBP, BUB3, TMEM129, VCL, STK4, SPON2,
PABPC4L, RTRAF, HSD17B10, NDRG3, USP42, SREBF1, OTUD4, XRN1, RNF157, MRPL42, CMTM6, MTPN, PPFIA1, KRR1, TES, ESF1, AMOTL2, MYH10, RCOR1, ERBB3, ATP1B1, ANXA7, PCDHA3, KTN1, NOM1,
COL6A3, GIMAP6, LMBRD2, ATG13, UNG, PAQR5, TRAM2, PCDHA7, NOL4L, ZNHIT6, ILRUN, SKP2, POMK, KLF9, PCDHGC5, ACO2, CHTOP, SFRP1, GTF2A1, PWWP2A, ZNF264, NHLRC2, PCDHGA7, RIMS1, OSBP,
SDCBP, TSC22D2, ZNF91, DYRK1B, PCDHA2, FERMT2, KPNA3, MAP3K3, ATP11C, PDS5B, LASP1, B4GALT5, KLF3, ZBED4, PCDHGA9, PIK3R2, QSER1, LIX1L, USP46, RSRP1, RNF152, DUSP4, SHE, PITHD1, NXPE3,
PTMA, MAPK1, CADM4, DDN, STRBP, GCLC, SLC7A1, UBE2H, KDM2A, CEBPZOS, CEBPG, MT1E, APMAP, TNS3, BAG3, CUL4B, RPL19, CERCAM, AGPAT3, PGM2L1, STK35, AHCYL1, MYDGF, RAB1B, SYNJ2,
ATRNL1, ZNF792, BAZ1B, ZNRF3, MOB1B, MYD88, UBE2D3, ILF3, DNAJC16, SMPD4, SEC62, GNAQ, PCDHA8, RORA, STEAP2, VTI1B, IGF2BP2, IGF2BP1, PALLD, GPRASP3, CD164, SLC39A13, MPZL3, RGS5, MED1,
MIER2, DSP, RBX1, ASCC2, SLFN11, ERLEC1, UBN2, MTHFD2, ORC5, SLC39A1, CD99L2, PRKAB2, TMEM107, CRCP, SSR1, LIFR, SH3BGRL, EGFR, GLYATL1, SGPP1, ZFYVE27, UBE2W, TMEM97, VPS26C, TENT5A,
PFKM, NFATC2IP, GAS7, CDV3, PRLR, DNAJB12, KLHL3, ZNF827, COL5A1, GBA2, ZNF654, LAPTM4B, PCDHGB2, ST6GALNAC4, LIMK2, LMTK2, CSPP1, RAB1A, CPD, RTL8C, PHF13, ACSL4, FBXL16, SFXN1, ZMYM3,
HMGA1, CNTNAP1, CHSY1, MCL1, TMEM127, VLDLR, SEC14L1, CTIF, ASAP1, BPNT2, PREPL, HNF4A, DLX5, OXR1, PCDHA4, CDC25A, SCARB2, CYTH3, AGO1, RCC2, CDCA4, RBBP9, PIP4K2C, CYCS, FMNL1,
EDEM3, UBAP2, RAB39B, TICRR, CMTR1, ABCD3, MGAT4A, PCDHA13, KLHL42, SUB1, CTSB, TOMM22, NFYA, VCAN, CCSAP, DCAF8, RBM38, LCOR, PANK1, SETD2, BMI1, ASCC3, DCLRE1B, RASSF8, RB1CC1,
CSF1, HSPD1, SAMD8, ZNF589, POLQ, NOP10, NCAPD2, DZIP1, ZNF398, TAF13, TP53INP2, USP36, MYPOP, UGT8, TMEM167A, CNOT7, BAG4, TNFAIP2, RAB43, XPNPEP3, PHLPP2, IFNAR2, GPATCH8, LCP1, SLC25A5,
LONRF1, RAB11FIP5, AP001931.1, SEPTIN2, ATF3, AMER1, MOSMO, TUBGCP5, HECTD3, TRIM66, KPNA4, DCP2, ARMCX5-GPRASP2, MRPS25, HTD2, PCDHA5, PSKH1, HOXA10, CNDP2, RUNX1, ZNF253, DDB1, API5, ONECUT2, GRIN3A,
RESF1, XIAP, PLAGL1, CHKA, AICDA, RAB6B, GEMIN2, WASF2, METAP1, ARIH1, CAPZA2, SERTAD2, SYAP1, ATP11A, EHD4, ASF1A, CDC42SE1, ANK3, LDB2, NF1, AK3, IQGAP1, SLC39A6, EGR1, CCSER2,
ZNF304, GRPEL2, IP6K2, CSNK1A1, PSMB7, C4orf46, EIF5, ENAH, SLMAP, GMEB1, CYB5A, OGFOD1, TBK1, MOV10, ARL5B, ANGPTL2, TNFRSF10B, SEC61A2, ATP6V1D, WNK4, ARF1, PSME4, EML4, PCDHGA5, MTUS1,
C1orf198, AEBP2, WDFY3, ARPP19, PIK3R3, ENTPD7, MRPL49, CWC27, ITPKB, CRLF3, OSBPL8, ZRANB2, MTDH, LNPEP, WNT10B, DHX40, RHBDD1, PPT1, CCND2, ZNF770, SRPK1, RMND5A, LRRC8A, RNF38, KIAA1549,
DYNLT3, ZNF24, GPM6B, ANO6, PRDX1, GCNT2, CDC50A, YIPF6, MAPKAPK3, AC107871.1, SNRK, SLC8A1, PTK2, LPXN, CAMSAP1, MSL2, IMPDH1, HOXD13, STIM1, MRS2, SMIM13, ALG11, ERV3-1, SLC35A4, SETD5,
SPTBN1, ID1, MTCL1, ZBTB34, AK4, ABCA1, UBE2Z, KCNIP4, PCDHGB6, TSPAN17, RCAN2, PDPR, SUPT16H, HSPA13, NOL9, PPP6R3, ZNF805, SIKE1, FADS2, DTWD2, CNIH4, ALDH5A1, INPPL1, DBNDD2, JRK,
CRTC3, TAGLN, DESI2, MPHOSPH9, BCL9L, MARCKSL1, PRCP, NUP50, DENND5B, ARFGEF1, TGFBR1, QSOX1, CREBBP, KLHL15, KTI12, SCML2, UQCRB, ANKRD52, SH3GL1, LRCH1, ZFP1, E2F4, MCOLN2, SH3BP4, HDGF,
SMCHD1, SLC48A1, ZNF226, MINPP1, LRPPRC, TADA1, TXNDC12, SLC26A2, NUDCD3, USP25, CCND1, IRS2, UBE3A, MAP4, PRP4K, HOOK1, SYT1, SEC22C, NMNAT2, EI24, SEL1L, HYCC2, EIF4A1, THBS1, RGL1,
ATP6V1E1, ZNF623, DIXDC1, RFX5, RAP2C, SASH1, ENTPD4, TUB, PANK3, PPP2R2A, KCTD12, EDIL3, ACTR3B, PCDHGB3, TRIR, SEH1L, PCDHA10, DENND6A, MAPRE1, KAT6A, FURIN, RANBP9, YRDC, SMCR8, SLC11A2,
SELENOH, KCNS3, KCTD1, NDRG4, KDM5B, MTMR4, SLC25A44, TNRC6B, NCR3LG1, CALML4, CTNNA1, LYSMD1, RNF213, PHF20L1, GM2A, SIAH1, TOB2, ZBTB6, RNF121, TM9SF3, PCDHGA1, MSMO1, KLF5, COG4, ZNF292,
RAPH1, SPSB1, SEMA3A, MYORG, TSPAN14, SRSF2, NBR1, HGSNAT, OPALIN, RNF166, BCL2L11, SLC25A24, MAPRE2, RARA, TM2D2, DNAJC11, DOCK4, NUDT5, FGF2, NIN, MAP2K4, DMWD, ASPH, AQP1, COG5,
THOC5, HAUS6, TWSG1, HIBADH, MAP2K7, KLHL8, GGA1, C6orf120, BIRC2, SS18, TTC3, CBLB, AL022238.3, LTAP1, TRIM2, NAB1, RBMS1, TSC22D3, SART3, ELMO2, PPCS, AIRIM, NGRN, UBE2V1, DBI,
ARHGEF37, TNFAIP1, MAP3K10, N4BP2, SMAP2, PTPRF, SNX10, COCH, TRAPPC6B, LSS, BNIP2, USF3, GJC1, RECK, LARP4B
